EVX1 (even-skipped homeobox 1)
Homo sapiens, ChEA3, GTEx co-expression library

Content: the 300 genes whose expression follows the factor's most closely across GTEx samples

Co-expressed genes (300):
EVX1-AS, HOXA13, TBX3, CPA6, HOXA5, HOXB13, ISL1, HOXD13, ACP3, PPIAP46, SOCS2-AS1, PRAC2, HOXD12, GLIS1, RXFP3, GATA2, KLK2, KLK3, PRAC1, ZNF761, KLKP1, HOXA11-AS, LINC01502, ZNF836, CYP11B1,
CIMIP2B, KLK4, RDH11, HOXD10, DUSP16, FOXA1, NKX3-1, PYY2, UPK3A, ANO7, POTEH, SHROOM1, EOLA2, FDX1, OR10H1, WHRN, CREB3L4, UPK1A, SCARB1, LINC01748, CYP21A2, DHRS2, HOXD9, ALAS1, AR,
SLC45A3, FDXR, SLC47A1, POTEG, AMD1, SOAT1, MAP3K15, KCNK3, CDH26, C2CD2, SSH3, LINC01807, UPK2, CYP11B2, HSD3B2, HOXD11, CLRN1, LINC00887, MGARP, CYP11A1, IFITM10, LINC00908, SRC, SNORA59B, DXO,
SERPINB11, SLC16A9, RARRES2, SALL3, ZNF827, LMAN1L, ZNF75D, SCAP, GSTA4, CYB5B, MUC4, TPM3P9, ZNF275, MCOLN3, SLC30A4, ESR1, RBBP7, STEAP2, LINC01926, NEFH, AKR1B1, VGLL1, FZD10-AS1, SPDEF, IDH1,
LINC01213, SERHL, JAZF1, SOCS2, NR5A1, ZNF616, NAT9, CHRNA2, SLC8B1, MTRNR2L5, BRAT1, STAR, CHD3, EVX2, CPNE4, POTEM, NBL1, MC2R, TRPM8, SLC23A2, SNX31, PCAT4, GAPLINC, CYP4F30P, LSAMP-AS1,
EDNRA, P3H2, TMEM138, GABRE, CD46, ABCC3, TMCO4, KCNJ5, ABCF3, RFPL1, NUMA1, AP1B1P1, NBPF1, GML, ASB4, TMPRSS2, CPLX3, MASP1, AS3MT, DHCR24, PRLR, MLPH, TTC6, LINC01778, UCA1,
CYP17A1-AS1, LINC00161, C1QTNF1-AS1, PYROXD2, PAGE4, LINC01297, ERN1, DLG5, PHACTR2, LPAR6, HSPE1, LINC01814, OSR2, IL21-AS1, DMAP1, HDHD3, SPATC1L, TM7SF2, RMDN2, CYP2W1, LINC02363, CEACAM22P, CYP21A1P, ARFGAP3, ZNF875,
KLHDC8B, DIO3OS, ALKAL2, CROT, CELA1, MOB4, SP8, DMXL1, CYP17A1, CTTN, SHH, TRIM31-AS1, ZBTB21, SCUBE2, NME3, CGNL1, PADI3, GSTM2, TRERF1, SORD, SREBF1, PAK1IP1, EBF4, HHAT, CDC42EP5,
KCTD3, FOLH1, ZNF141, INAFM1, ZNF320, EOLA1, EPHX1, SIAH2, SGSH, ZNF280A, CBR3-AS1, KAT2A, OR5M11, PLAT, GSS, EPHA3, ELK4, SLC35H1, LINC02691, DSCAM-AS1, MRPL49, UPK1B, CREBL2, RGN, NR2F1,
TTLL3, SEMA6A, EPHB4, POR, C19orf48P, LDLR, ADAM33, AMHR2, CCN3, STRA6, ACADVL, LONP1, KLK15, MOV10, NR0B1, FAAH, ACSF2, ELF3, TTC3-AS1, CBFA2T2, ALDH1A3, CPAMD8, RABEP2, C8orf82, ADGRA2,
ENPP3, ZNF613, PABPN1L, MED12, CDAN1, LINC02171, GPRC6A, DNAI3, NECAB3, ZNF888, CIB1, GALM, ZNF816, LINC02106, CYP2T1P, CENPN, PLPP1, SPON2, LINC00174, GSTA3, COL16A1, FBLN1, RAB6D, PNKP, HSPD1,
ID1, RHOT2, PORCN, ZNF331, ALDH3A2, TOB1, H2BC5, ABCB1, PBX3, COL7A1, DUXAP8, TKFC, ABCC4, SPTSSA, ZNF226, VSTM4, PRDM8, LRRC41, MEIS1, RNF43, WDR45B, MATN2, PLEKHA5, WDR73, PLEK2
